Mouse 348 L6b CTX
Mus musculus, Enrichr library Allen Brain Atlas 10x scRNA 2021

Set type: marker genes of a cell type
Resource: https://portal.brain-map.org/

Up-regulated or higher (187):
4833439L19Rik, Acaca, Acbd6, Acly, Acox1, Adk, Ak1, Akap19, Arrb1, Arxes2, Atp6v1h, Azi2, B3glct, Bcl2l1, Bcl2l13, Brd2, Brpf3, Brwd3, Btbd2, Cadm4, Capza1, Cckbr, Cd164, Cd99l2, Cdadc1,
Cdc27, Cdh18, Cdipt, Cep112, Chga, Chmp1b2, Chrna4, Chst2, Cldnd1, Clu, Cpox, Csgalnact1, Cstf2, Ctnnal1, Cyb5a, Cyp51, Dcaf12l1, Ddhd1, Dhcr24, Dip2a, Dlg5, Dnajc27, Dock1, Dusp22, Dyrk1a,
Elp3, Emc3, Eml2, Eml4, Epop, Fam124a, Fam163b, Fasn, Fbxl7, Gcc2, Gdpd5, Gfra4, Glmn, Glra2, Gng12, Gpd1l, Gpr45, Grk2, Hcrtr2, Heca, Herpud2, Hipk2, Hivep1, Hmbox1, Hnrnpll,
Hs3st5, Hspd1, Idi1, Ift57, Igfbp5, Insig1, Iqgap1, Itgb1, Jph1, Kantr, Kcnmb4os2, Kif13a, Klhl24, Lancl3, Larp4, Lpcat1, Ltap1, Map3k10, Map3k5, Mark1, Meis3, Mitf, Mphosph9, Mpi, Mpv17l,
Mrps18a, Msmo1, N4bp2l1, Ndn, Ndufaf4, Neurl1b, Nhsl2, Nipal3, Nkrf, Nr4a3, Odf2, Omg, Oprm1, Os9, Osbpl10, Otulin, P4ha1, Paip2b, Papss1, Pcbp3, Pcdh11x, Pcyt2, Pde1b, Pik3cb, Pithd1,
Pla2g4e, Pmvk, Ppfia3, Ppp6r2, Ptger3, Rab21, Rab39a, Rab3gap2, Rabac1, Rcn2, Rgs20, Rims4, Rnf115, Rnf130, Rnf169, Rptor, Rspo3, Rufy1, Sacm1l, Sc5d, Scg3, Sec24d, Septin6, Sfxn3, Sfxn5,
Shoc2, Sipa1l2, Slc20a1, Slc22a23, Slc36a1, Acat2, Sqle, Stard4, Svil, Tbpl1, Tdrd3, Tex2, Tiam2, Tmed8, Tmem151b, Tmem158, Tmem243, Tmem35a, Tmod1, Tollip, Tpbg, Trp53inp2, Ttc9, Ube2j1, Ube2q1,
Ube2z, Ugp2, Usf2, Vcpip1, Vegfb, Vhl, Vps13d, Wdr1, Xiap, Zdhhc9, Zfyve28, Zmiz2

Down-regulated or lower (10):
- Zeb2 (zinc finger E-box binding homeobox 2)
- Grid1 (glutamate receptor, ionotropic, delta 1)
- Tcf4 (transcription factor 4)
- Sntg1 (syntrophin, gamma 1)
- Dpp6 (dipeptidylpeptidase 6)
- Dab1 (disabled 1)
- Camk2n1 (calcium/calmodulin-dependent protein kinase II inhibitor 1)
- Kcnd3 (potassium voltage-gated channel, Shal-related family, member 3)
- Plxna4 (plexin A4)
- Kcnq5 (potassium voltage-gated channel, subfamily Q, member 5)
